Organism: Rattus norvegicus
Source: Alliance of Genome Resources disease annotations
Evidence codes: IEA electronic annotation

Associated genes (7):
- Dusp18 (dual specificity phosphatase 18): implicated via orthology, IEA based on CG15528 (Dme)
- Dusp14l1 (dual specificity phosphatase 14-like 1): implicated via orthology, IEA based on CG15528 (Dme)
- Acacb (acetyl-CoA carboxylase beta): implicated via orthology, IEA based on Acc (Dme)
- Aatf (apoptosis antagonizing transcription factor): implicated via orthology, IEA based on Aatf (Dme)
- Acaca (acetyl-CoA carboxylase alpha): implicated via orthology, IEA based on Acc (Dme)
- Dusp21 (dual specificity phosphatase 21): implicated via orthology, IEA based on CG15528 (Dme)
- Dusp14 (dual specificity phosphatase 14): implicated via orthology, IEA based on CG15528 (Dme)

Disease: chromosome 17q12 deletion syndrome
A chromosomal deletion syndrome that has material basis in a chromosome 17q12 deletion and that is characterized by renal cystic disease, maturity onset diabetes of the young type 5, cognitive impairment, developmental delay (particularly of speech), autistic traits and autism spectrum disorder.
Identifier: DOID:0060404
Synonyms: 17q12 microdeletion syndrome
Parent terms: is a autosomal dominant disease; is a chromosomal deletion syndrome
